# ATP binding

Organism: Canis lupus familiaris
Source: Gene Ontology annotations
Aspect: molecular function
Evidence codes: IBA biological aspect of ancestor; IDA direct assay; IEA electronic annotation; ISS sequence or structural similarity

Binding to ATP, adenosine 5'-triphosphate, a universally important coenzyme and enzyme regulator.

Genes annotated directly (5):
- GALK1 (galactokinase 1): enables, IEA; ISS
- HYOU1 (hypoxia up-regulated 1): enables, IDA PMID:10837345; IEA
- P2RY1 (purinergic receptor P2Y1): enables, IBA; IEA
- PGK1 (phosphoglycerate kinase 1): enables, IBA; IEA
- TRPV1 (transient receptor potential cation channel subfamily V member 1): enables, ISS

Genes annotated directly: enables, IEA (1193):
NLRP6, ULK1, PRKD2, PSMC5, ABCF3, FANCM, TNIK, LOC476784, ACTR2, MYH16, NEK1, ERCC6L2, MYLK, ATP6V1B1, TJP3, CARD14, ACACB, CAMK2G, TOP2A, NLRX1, DDX60, DDX56, PHKG1, ATP8B2, A0A8I3PC85,
KIF2B, LOC119876011, NOD1, ATP2B1, SYK, MAST3, NLRP12, DCLK2, PAPOLB, MAPKAPK5, MAPK13, RIOK1, PDIK1L, NME7, ABCA1, TBK1, FLT4, MAPK12, KIF13A, ACVR1B, DNAJA3, MYO1G, PAK4, CDK18, SLK,
AKT1, ABCB10, NUBPL, DHX30, DCK, PLK5, CFTR, MYH9, LOC119881735, ABCC12, MYLK2, NOD2, EP400, DNAH8, STK24, SGK2, PAK1, MAP3K12, KHK, LOC479071, IKBKE, EPHA4, NEK11, KIF25, ABCB6,
P2RX2, WRNIP1, DYRK1B, VRK1, CDC42BPG, A0A8I3S2J3, MCM9, KIF2A, GET3, DDX1, DDX47, A0A8I3NS85, EPHA5, TOR2A, BMPR2, WEE2, PDGFRB, DDX25, RIMKLA, ABCA17, HIPK3, MCM4, ABCA9, KIF27, SLC22A5,
HIPK4, NLRP10, JAK1, RNGTT, CDK14, DDX52, PMVK, CHUK, JAK3, STK17A, STK26, LATS1, TTLL9, SCYL3, NTRK1, STRADA, STRADB, MYO1B, DARS2, MPP1, VARS1, ATP2A2, MPP2, FPGS, ABCG4,
HELLS, ACVRL1, UBE2H, MLH1, MAP3K1, ARAF, BRIP1, LRRK2, MTHFD1, DNAH7, TRIP13, PIP4K2B, DHX34, AK3, APAF1, PIP5K1A, DLG2, ATP8B4, EPHA1, ACACA, MYO1D, LOC102157101, EPHA7, CDK8, LRRK1,
LOC119881670, ERBB3, MKNK2, PRKD1, MYH1, KIF16B, KIF5B, DDX41, CDKL5, NEK9, MAGI3, MYO1C, KIF19, A0A8I3Q402, CSNK1D, MAPK11, PIF1, ERN2, A0A8I3PFH5, VPS4B, TSSK5, DDX55, A0A8I3ML56, NLRP14, NLRP1,
DHX58, LOC119863875, ADCY3, PBK, MYO18B, ITM2B, MKKS, IARS1, HCK, HIPK2, A0A8I3Q698, DDX39B, A0A8I3PSY6, RAF1, TEC, CDC42BPB, TAOK1, DDX21, TGFBR1, LOC102157398, DDX18, SBK2, RIPK3, ATAD3A, UBA2,
SRMS, DDX39A, KALRN, MAP3K15, PSMC1, TLK2, UPF1, A0A8I3P5Z4, DHX29, KIF4A, ABCC3, DARS1, UBE2R2, ATP8A1, HSPH1, CILK1, LOC480510, KIF7, PEX6, SCYL2, SCYL1, PKMYT1, SMCHD1, TTK, MAPK4,
HK1, DNAJA2, NEK4, ACVR2B, CSNK1G2, ATP10B, MAP2K6, DCAKD, UBE2F, GRK4, LOC120285835, PKDCC, NLRC5, PRKAA1, NSF, LOC100684434, STK25, EARS2, LOC119877792, DHX38, CAMK2A, IRAK3, HIPK1, AFG1L, LOC119867156,
A0A8I3NM66, SUPV3L1, ACOT12, ROR1, CDK13, A0A8I3NEA6, CERK, FES, PDK4, PDK1, TIE1, PRPSAP2, FLT1, ALPK1, CAMK1D, NARS1, TNK2, CIT, TAP2, CLP1, CSNK1A1, BMPR1A, MVK, TRIB1, ABCA13,
NUBP1, PRKCE, CDK19, LOC486036, UBA3, LYN, RPS6KA5, NADSYN1, AURKB, ATP2B2, AAK1, DYNC1H1, ABCB8, ATAD1, GSK3B, TKFC, MAPKAPK3, PANK2, DRC11L, ABCA8, RPS6KA3, EIF2AK1, PFKP, XRCC2, YES1,
CLPB, RAD54L2, INO80, MTREX, RUVBL2, KIF22, A0A8I3MET3, IFIH1, DHX16, TRIT1, UBE2M, MAP3K7, A0A8I3PH64, MCM5, EPHB6, UBE2T, MYO3A, KARS1, RPS6KL1, KIF21A, RUNX2, NRBP1, KIF1C, A0A8I3NB96, STK16,
TBCK, NLRC3, FIGN, PAK5, PIP4K2A, GCLC, PFKFB4, SMC1B, TNNI3K, PYGL, MARS1, NEK6, ATP10A, BMX, PRKAG2, MAP3K8, EIF4A3, SBK1, MYH7B, GSK3A, PANK1, PAPOLA, DLG3, A0A8I3P6N7, STK33,
MAP4K2, HLTF, LIG1, DDX6, CMPK1, GRK1, GRK5, STYK1, CCT8, RAD54B, PMS1, PEX1, PLK1, AK5, SARS2, MYH7, LOC607817, MAP3K20, AK7, SMARCA2, GCK, KIF24, CDK4, TRIB3, CDK1,
MAP3K3, MELK, LOC474850, PNCK, TTN, UBE2A, DAPK3, TOP1, A0A8I3NAZ1, DCLK1, PIP4K2C, CCT4, MOK, SMC3, BLK, KIF1A, A0A8I3P868, RPS6KC1, TSSK6, NPR1, P2RX5, SRC, A0A8I3MLK3, FBH1, DDR2,
DNAH17, MCM8, ERBB4, CCT5, PFKL, ALPK3, DHX35, TSSK4, CHD5, AURKA, ATP8A2, UCKL1, CDK15, MSH4, LOC119868757, PKN1, UBE2U, DRC11, RPS6KA1, DNAH1, ABL2, NUBP2, LMTK3, PRKCD, DYRK2,
BUB1, PRKCG, YME1L1, TWNK, A0A8I3NBX2, BTK, CDKL4, A0A8I3PGB2, BCS1L, GUCY2D, TYK2, ATP2B4, GAK, PSKH1, PRPS1L1, ALK, CDK10, DNAJA1, ACVR1, CHEK1, A0A8I3PXJ2, ABCE1, KIF26B, CAMK4, TTBK2,
KIF18A, PFKM, MARS2, ORC1, UCK1, PKN2, SPO11, ALDH18A1, KIF17, HSPA5, RBKS, FGFR3, WRN, CCT6A, STK3, SNRK, PMS2, A0A8I3NHW4, PRKCZ, UBE2D2, NRBP2, A0A8I3Q8G3, CHD6, ATP7A, VWA8,
EPHA8, ABCC2, KIF11, SPAST, HSPD1, MAK, SYN3, WNK4, MAP3K5, GART, ABCA15, MINK1, MAP2K3, NLRP9, PRKCA, CDKL2, VRK2, ATP10D, CAD, PFKFB2, EPRS1, SRPK3, DDX51, DPH6, GUCY2F,
ABCC4, SGSM2, PRPSAP1, PRKCI, KIF18B, TJP1, DHX33, ABCA6, KIF20A, CCT6B, LOC489893, ATP9B, FYN, KATNAL2, UCK2, ATP1A1, MERTK, UBE2E3, TRPM6, MAP3K2, SRPK1, FLT3, CCT8L2, ABCB11, DNAH9,
PAK6, UBE2G1, DDX11, RIPK1, ABCB1, TTF2, AXL, ATP2C2, TARS1, ROCK1, P2RX1, GUCY2C, LARS2, PIP5K1B, UHMK1, LRGUK, DLG4, DNAH5, ACSS1, MAPK14, FARSA, PSMC2, RAD51D, MYO18A, MYO6,
OAS2, MAPK9, CENPE, BBS10, BCKDK, RIMKLB, PRKG1, PIP5KL1, FCSK, ATP11C, NPR2, STK36, AARS2, ATP6V1A, CHD1L, ASS1, SEPHS2, MYH4, PHKG2, MCCC1, KIFC2, LOC100686502, ABCC5, A0A8I3Q597, A0A8I3PSZ3,
RECQL5, KIF23, TAOK2, FRK, SGK1, CSNK2A2, PLK4, ATP2A1, KIF3C, IRAK1, PIM2, CAMK2D, PRKCB, MYH3, PLK3, POLQ, LOC119865729, LARS1, ROS1, CAMKK1, CDKL3, MYLK3, MAPKAPK2, EGFR, MAP2K1,
KIFC3, STK32C, KIF5A, LMTK1, CHEK2, CAPRIN1, ABCA14, HARS2, GPHN, DALRD3, FGR, UBE2D3, KIF1B, CLK3, TARS2, MAP3K19, RPS6KB1, KIFC1, NAV2, ABCB4, A0A8I3PNN9, LIMK1, DAPK2, KIF14, PINK1,
MAP3K10, AFG2B, BRAF, MUSK, PALS2, ABCA7, VARS2, MYO1A, GUK1, DDX23, KIF9, NUAK2, MCM3, CKMT2, DDX43, SUCLG2, AK1, A0A8I3N9I8, RARS1, ATP2B3, AURKC, A0A8I3PRA2, ABCA5, MAST4, MVD,
DYRK3, KIF20B, FGFR2, RFC4, SHPRH, ADCY8, KSR2, CLK1, CPS1, PRKAA2, ATP5F1A, HUNK, EPHB3, TXK, DDX17, ATAD2B, EPHA2, A0A8I3MQV0, CHD7, EIF2AK3, PI4K2B, ITPK1, ALPK2, A0A8I3SCQ1, HSPA4,
UBE2L6, ATP5F1B, ABCC9, NEK8, ERBB2, LOC119869240, MYO9A, EIF2AK2, EIF2B2, MST1R, TAOK3, TOR1B, PKN3, MTHFS, EEF2K, MAP3K11, YTHDC2, MSH5, ATP11A, PALS1, CHD1, ATAD2, TARS3, MAP2K7, CHD8,
DNAH14, MYO5A, GRK7, CASK, MAGI1, CSF1R, MYH8, LCK, P2RX7, MAP3K6, LOC611724, TSSK3, A0A8I3NAJ9, MAP4K4, FIGNL1, CDK17, KIF2C, EIF4A1, NTRK3, CDC42BPA, PDGFRA, ABCG2, DNAJA4, ATP9A, AFG2A,
HARS1, UBE2C, ANKK1, DDX20, STK38, NEK2, CDK11, MKNK1, TDRD12, MDN1, PFKFB3, AARS1, DLG5, ATP2A3, KIF15, PRKCQ, ADCY4, RNASEL, PRAG1, ULK3, CDK7, PIM3, SMC2, ACLY, TYRO3,
MAP2K5, A0A8I3NEC6, HKDC1, KIF13B, TEK, SRPK2, KIT, PIP5K1C, DHX32, ZRANB3, JAK2, KIF3A, MAP4K3, PCCA, WNK1, TESK1, RIPK4, MYO10, PI4K2A, WEE1, A0A8I3NEG4, CDK3, ABCC1, BRSK1, TEP1,
IRAK4, MAST1, RUNX1, LOC119873859, LIMK2, A0A8I3P206, UBE2D1, ITK, NEK10, ACVR2A, KIF5C, ERCC6, PXK, CAMK1G, NAT10, LOC100686930, UBE2G2, LOC119877539, DDX49, IRAK2, PDK2, A0A8I3QHB2, GMPS, DHX40, HSPA4L,
NLRP3, IPPK, PSKH2, ATP2C1, ATAD5, RPS6KA2, BBS12, HSPA14, CDK6, MCMDC2, SMARCA1, ROR2, KIF26A, UBE2S, CHD2, RFC5, DNAH2, INSRR, TTBK1, SPEG, PAPSS2, ERCC2, KATNAL1, MYLK4, GRK2,
STK32B, MAPK8, GRK6, CDK9, BLM, DDX3X, A0A8I3S197, PC, BTAF1, TP53RK, IKBKB, TRPM7, DDX27, ADK, SUCLA2, A0A8I3P4J6, XRCC3, RAD54L, PANK3, EPHB4, CAMKK2, STK31, RAD51, DDX59, MAPK10,
NLRP5, A0A8I3NJ33, MYH2, ATP12A, CDKL1, TCP1, TWF2, MAPK15, ABCC13, A0A8I3S159, ATP13A1, MAST2, CHTF18, YARS2, STKLD1, PDPK1, LOC100687152, NAV3, ABCB5, MAP2K4, HK2, DDX28, LOC100684931, A0A8I3MNV6, MLH3,
DDX50, PARS2, MYH15, A0A8I3PNI8, TOR3A, PRKG2, YARS1, POMK, GSS, FLAD1, SARS1, LOC102155658, A0A8I3PR24, ULK2, NEK7, CERKL, CCT2, RET, ABCA3, ATP7B, LOC111094434, SRCAP, WARS2, TEX14, DHX15,
CHD3, NARS2, BMPR1B, DHX36, STK40, CSNK2A1, MYO1E, LOC119870888, ATP4A, KIF3B, HSPA13, PIKFYVE, A0A8I3N1C2, BRSK2, SPHK1, PAN3, MAP3K13, ERN1, MAT1A, SGK3, RARS2, PTK7, MYH13, VCP, CHD4,
OXSR1, ATP13A5, DNAH6, RUNX3, A0A8I3P6M7, MARK1, A0A8I3NSW8, KDR, LOC478277, MAPK6, A0A8I3NNM6, DDX19B, DDX24, SMC4, FGFR4, ABCA16, ATP11B, MYO5C, CARS1, GARS1, PTK2B, LMTK2, MASTL, OAS3, ULK4,
MYO1H, ATP1A3, TOP2B, TESK2, EIF4G1, DYRK1A, RPS6KB2, ADCY2, HSPA1A, ABCC10, CSNK1G3, LOC483087, EPHA10, EIF4A2, TGFBR2, ABCA4, MARK3, MTPAP, BMP2K, TNK1, FGFR1, EPHB2, MAPK1, STK38L, ATP1A2,
SYN2, DSTYK, PLK2, CAMK2B, LOC119876513, RIPK2, DTYMK, QARS1, MCM7, DDR1, HSPA2, CDK2, A0A8I3Q523, LOC607889, PRP4K, DNAH3, RAD51C, MARK4, A0A8I3PE82, MAPK7, SMARCA4, CARNS1, AK2, SPHK2, TK1,
DDX54, DDX46, MMAB, MCM2, A0A8I3RYJ4, PRPS1, WNK2, PIK3C3, LOC611901, PRPS2, MAPK3, LONP1, CDK12, MOS, RIOK2, PRKACA, UBE2E2, ADCY7, IARS2, SNRNP200, NUAK1, HFM1, A0A8I3MLU2, MATK, PRKACB,
MTHFD1L, SMARCA5, DNAH12, GRK3, MSH3, RTEL1, LOC609637, MAP3K14, ERCC3, HK3, ABCA12, STK39, MYH10, DDX10, CIITA, MPP4, KIF21B, SIK3, FARS2, SMARCAD1, P2RX6, NLRP8, RPS6KA6, STK17B, MYH11,
HSPA9, MAT2A, LOC119881515, CSK, LATS2, SMC1A, ATP13A2, DMPK, PASK, ASCC3, FER, ILK, SIK1, PTK2, MYO3B, ATP6V1B2, EPHB1, ATP8B1, MAP3K21, ATP13A3, TJP2, PRKX, STK10, HASPIN, DDX31,
MYO19, RECQL, CAMKV, DDX42, NTRK2, TLK1, MYO7A, PSMC3, A0A8I3PVD0, SYN1, LONP2, MAP3K4, ADCK1, RIOK3, ABCB7, A0A8I3MLJ8, TSSK2, TPK1, TDRD9, PFKFB1, P2RX4, UBE2B, KSR1, RFC2, ABCG1,
DDX5, RUVBL1, PDK3, A0A8I3NL51, PGK2, DHX8, CHD9, COASY, SMARCAL1, MYO7B, RAD51B, CDK5, PRKCH, LOC102153289, OLA1, DICER1, HELZ, DHX57, DAPK1, ERCC6L, MARK2, CDC123, CAMK1, ABCC8, CLK2,
STK4, MYO5B, ABCC11, P2RX3, MPP3, KATNA1, AKT3, CARS2, STK32A, PAK2, MYH14, LIG3, DMC1, KIF12, INSR, AKT2, WARS1, NIM1K, MCM6, PAPSS1, AK8, MET, IGHMBP2, PSMC4, IGF1R,
CCT3, ROCK2, ABL1, VPS4A, TSSK1, TOR1A, PIK3R4, MPP7, STK11, NLK, ABCC6, DYRK4, MAP2K2, CSNK1G1, DHX9, CDC7, ABCB9, RFC1, TDG, ADCY1, NVL, RYK, CLK4, AFG3L2, ACVR1C,
A0A8I3RUZ1, MAP4K5, MYO1F, KIF6, SEPHS1, ATRX, A0A8I3PNP8, SPG7, UBE2L3, PRKD3, AK4, DNA2, PANK4, ATP13A4, ZAP70, EPHA3, DNAH11, RECQL4

Genes annotated directly: enables, IEA; IBA (22):
- A0A8I3MH27
- A0A8I3MWT2
- A0A8I3NHK3
- A0A8I3PZH8
- A0A8I3S4R2
- ABCD1 (ATP binding cassette subfamily D member 1)
- ABCD2 (ATP binding cassette subfamily D member 2)
- ABCD3 (ATP binding cassette subfamily D member 3)
- ABCD4 (ATP binding cassette subfamily D member 4)
- ABCF1 (ATP binding cassette subfamily F member 1)
- ABCF2 (ATP binding cassette subfamily F member 2)
- AK6 (adenylate kinase 6)
- CLPX (caseinolytic mitochondrial matrix peptidase chaperone subunit X)
- HSP90AA1 (heat shock protein 90 alpha family class A member 1)
- HSP90AB1 (heat shock protein 90 alpha family class B member 1)
- HSP90B1 (heat shock protein 90 beta family member 1)
- LIG4 (DNA ligase 4)
- LOC119867101 (ATP synthase subunit alpha, mitochondrial-like)
- LOC119869278 (lysosomal cobalamin transporter ABCD4)
- MYO9B (myosin IXB)
- RRM1 (ribonucleotide reductase catalytic subunit M1)
- TRAP1 (TNF receptor associated protein 1)

Genes annotated directly: contributes to, IEA | enables, IEA (4):
ABCG5, MSH2, ABCG8, MSH6

Identifier: GO:0005524
Synonyms: Mg-ATP binding; MgATP binding
Parent terms: is a adenyl ribonucleotide binding; is a purine ribonucleoside triphosphate binding; is a anion binding
